Organism: Mus musculus
Source: TFLink, small-scale evidence

Targets (1):
- Cish (cytokine inducible SH2-containing protein): inferred by curator [TRRUST]; PMID 9129017, 29087512

Transcription factor: Epor (erythropoietin receptor)
